# ferroxidase activity (GO:0004322)

Organism: Danio rerio
Source: FishEnrichr library GO Molecular Function 2018
Set type: genes annotated to a Gene Ontology molecular function

Genes (10):
fth1a, fth1b, fthl27, fthl28, fthl30, fthl31, fxn, LOC558816, zgc:172145, zgc:56095
